O-Desmethylverapamil (D-702)
Homo sapiens, Harmonizome dataset HMDB Metabolites of Enzymes

Link: http://www.hmdb.ca/metabolites/HMDB13961
Set type: metabolite
Association: protein-metabolite associations by manual literature curation
Measurement: association by literature curation

Genes (38):
ABCB1, ABCB11, ABCC1, ABCC2, ABCC3, ABCC4, ABCG2, CACNA1A, CACNA1B, CACNA1C, CACNA1D, CACNA1F, CACNA1G, CACNA1I, CACNA1S, CACNB1, CACNB2, CACNB3, CACNB4, CYP1A2, CYP2B6, CYP2C18, CYP2C19, CYP2C8, CYP2C9,
CYP2D6, CYP3A4, CYP3A5, CYP3A7, KCNH2, KCNJ11, SCN5A, SLC22A1, SLC22A4, SLC22A5, SLC6A4, SLCO1A2, SLCO1B1
